corpus callosum morphogenesis (GO:0021540)
Homo sapiens, miEAA, GO Annotations indirect mature

microRNAs (75):
hsa-miR-5699-3p hsa-miR-4301 hsa-miR-15b-5p hsa-miR-4725-5p hsa-miR-3156-3p hsa-miR-1250-3p hsa-miR-92b-3p hsa-miR-215-5p hsa-miR-4707-3p hsa-miR-3671 hsa-miR-4999-5p hsa-miR-615-3p hsa-miR-4743-3p hsa-miR-6808-3p hsa-miR-5582-3p hsa-miR-3182 hsa-miR-4718 hsa-miR-195-5p hsa-miR-16-5p hsa-miR-607 hsa-miR-1237-3p hsa-miR-6779-3p hsa-miR-548az-3p hsa-miR-1225-3p hsa-miR-20b-5p
hsa-miR-10a-5p hsa-miR-136-5p hsa-miR-6732-3p hsa-miR-1537-5p hsa-miR-4421 hsa-miR-15a-5p hsa-miR-548ar-3p hsa-miR-548f-3p hsa-miR-18a-5p hsa-miR-101-3p hsa-miR-106b-5p hsa-miR-423-3p hsa-miR-20a-5p hsa-miR-375-3p hsa-miR-339-5p hsa-miR-593-3p hsa-miR-616-3p hsa-miR-17-5p hsa-miR-532-3p hsa-miR-32-5p hsa-miR-192-5p hsa-miR-6888-3p hsa-miR-100-5p hsa-miR-6845-3p hsa-miR-1-3p
hsa-miR-483-3p hsa-miR-4632-3p hsa-miR-93-5p hsa-miR-519d-3p hsa-miR-548a-3p hsa-miR-105-5p hsa-miR-6771-3p hsa-miR-630 hsa-miR-146b-3p hsa-miR-92a-3p hsa-miR-7114-3p hsa-miR-7973 hsa-miR-4667-3p hsa-miR-885-5p hsa-miR-1180-5p hsa-miR-6818-3p hsa-miR-1248 hsa-miR-548e-3p hsa-miR-7853-5p hsa-miR-4433b-5p hsa-miR-4742-3p hsa-miR-10b-5p hsa-miR-6868-3p hsa-miR-7108-3p hsa-miR-6895-3p
